Organism: Drosophila melanogaster
Source: Gene Ontology annotations
Aspect: biological process
Evidence codes: IDA direct assay

Genes annotated directly (1):
- hrm (hermes): involved in, IDA PMID:30318245

GO term: plasma membrane pyruvate transport
The directed movement of pyruvate, 2-oxopropanoate, across a plasma membrane.
Identifier: GO:0006849
Parent terms: is a pyruvate transmembrane transport
